Organism: Homo sapiens
Source: Harmonizome dataset ENCODE Transcription Factor Targets (part 2 of 4)
Set type: transcription factor
Association: target gene-transcription factor associations by binding of transcription factor near transcription start site of gene
Measurement: transcription factor DNA-binding by ChIP-seq

Genes, continued:
EXT2, EXTL2, EYA3, EZH1, EZR, F11, F11R, F2RL3, F8, FAABTP, FAAP20, FABP5, FABP5P3, FADD, FADS1, FADS2, FAF1, FAF2, FAH, FAHD1, FAM110A, FAM111A, FAM114A2, FAM117A, FAM120A,
FAM120AOS, FAM120B, FAM124B, FAM131A, FAM135A, FAM13A, FAM13B, FAM149B1, FAM162A, FAM167B, FAM168A, FAM168B, FAM174A, FAM174B, FAM177A1, FAM184A, FAM185A, FAM199X, FAM209A, FAM216A, FAM219A, FAM219B, FAM220A, FAM222A, FAM222B,
FAM227B, FAM229B, FAM234A, FAM241A, FAM24B, FAM24B-CUZD1, FAM32A, FAM3A, FAM3C, FAM43A, FAM53C, FAM76B, FAM78A, FAM81B, FAM86EP, FAM86FP, FAM89B, FAM8A1, FAN1, FANCA, FANCB, FANCC, FANCD2, FANCE, FANCF,
FANCG, FANCI, FANCL, FANCM, FANK1, FARP1, FARS2, FARSA, FAS, FAS-AS1, FASN, FASTK, FASTKD1, FASTKD3, FASTKD4, FAU, FBF1, FBH1, FBL, FBXL12, FBXL13, FBXL14, FBXL15, FBXL17, FBXL18,
FBXL19, FBXL19-AS1, FBXL20, FBXL22, FBXL5, FBXL6, FBXL8, FBXL9P, FBXO11, FBXO15, FBXO16, FBXO17, FBXO21, FBXO22, FBXO24, FBXO27, FBXO28, FBXO30, FBXO31, FBXO33, FBXO34, FBXO36, FBXO38, FBXO4, FBXO42,
FBXO43, FBXO46, FBXO48, FBXO5, FBXO6, FBXO7, FBXO8, FBXO9, FBXW11, FBXW2, FBXW5, FBXW7, FBXW8, FCER2, FCF1, FCGR2A, FCHO1, FCHO2, FCHSD1, FCHSD2, FCMR, FCRL5, FCRL6, FCRLA, FCRLB,
FDFT1, FDPS, FDX1, FDX2, FDXACB1, FECH, FEM1A, FEM1B, FEM1C, FEN1, FER, FERMT2, FERMT3, FERRY3, FES, FFAR1, FGD2, FGD6, FGF1, FGF11, FGF18, FGF2, FGF21, FGFBP3, FGFR1OP2,
FGFR4, FGFRL1, FGGY, FGL2, FH, FHIP1A, FHIP1B, FHIP2A, FHIP2B, FHL3, FHOD1, FIBP, FICD, FIG4, FIGNL1, FIP1L1, FIRRM, FIS1, FIZ1, FKBP14, FKBP15, FKBP1A, FKBP1A-SDCBP2, FKBP1B, FKBP2,
FKBP3, FKBP5, FKBP7, FKBP8, FKBP9, FKBPL, FKRP, FLAD1, FLCN, FLG, FLI1, FLII, FLJ13224, FLJ21408, FLJ25758, FLJ33534, FLJ36000, FLJ36777, FLJ42351, FLJ44635, FLNC, FLOT2, FLT3LG, FLYWCH1, FLYWCH2,
FMC1, FMNL3, FMO4, FMO5, FMO9P, FMR1, FMR1-AS1, FN1, FNBP1, FNBP1L, FNBP4, FNDC11, FNDC3A, FNDC3B, FNDC4, FNDC5, FNDC8, FNIP1, FNIP2, FNTA, FNTB, FOS, FOSB, FOSL1, FOXA1,
FOXA3, FOXD2, FOXH1, FOXJ2, FOXJ3, FOXK1, FOXK2, FOXM1, FOXN2, FOXN3, FOXO1, FOXO3, FOXP1, FOXP4, FOXRED1, FOXRED2, FOXS1, FPGS, FPGT, FPGT-TNNI3K, FPR3, FRA10AC1, FRAT1, FRAT2, FRG1,
FRG1BP, FRK, FRMD6-AS1, FRMD8, FRRS1, FRS2, FRS3, FRYL, FSAF1, FSBP, FSCN1, FSD1, FSD1L, FSIP1, FTCDNL1, FTH1, FTL, FTO, FTSJ1, FTSJ3, FTX, FUBP1, FUCA1, FUCA2, FUNDC1,
FUNDC2, FURIN, FUS, FUT1, FUT2BP, FUT4, FUZ, FXN, FXR1, FXYD2, FXYD3, FYB1, FYCO1, FYN, FYRD1, FYTTD1, FZD1, FZD2, FZD4, FZR1, G0S2, G2E3, G3BP1, G3BP2, G6PC3,
G6PD, GAA, GAB1, GAB2, GAB3, GABARAP, GABARAPL1, GABARAPL2, GABPA, GABPB1, GABPB1-IT1, GABPB2, GABRE, GADD45A, GADD45B, GADD45G, GAK, GAL3ST4, GALC, GALE, GALK2, GALM, GALNS, GALNT11, GALNT12,
GALNT14, GALNT2, GALNT4, GALNT5, GALNT6, GALNT7, GALT, GANAB, GANC, GAPDH, GAPVD1, GAR1, GAREM1, GARIN1A, GARRE1, GARS1, GART, GAS2, GAS2L1, GAS2L2, GAS5, GATA1, GATAD1, GATAD2A, GATAD2B,
GATB, GATC, GATD3, GATM, GBA1, GBA1LP, GBE1, GBF1, GBP2, GBP3, GBP7, GCA, GCC2, GCDH, GCKR, GCLC, GCLM, GCNT1, GCNT2, GCNT7, GCSAM, GDAP1, GDAP2, GDE1, GDF1,
GDF15, GDF2, GDF9, GDI1, GDI2, GDPD1, GDPD3, GDPD5, GDPGP1, GEMIN4, GEMIN5, GEMIN7, GEMIN8, GEMIN8P4, GEN1, GET3, GET4, GFER, GFI1, GFI1B, GFM1, GFM2, GFOD3P, GFPT1, GFUS,
GGA1, GGA2, GGA3, GGACT, GGCT, GGCX, GGH, GGN, GGNBP1, GGPS1, GGT7, GH1, GHDC, GHITM, GHRL, GID4, GID8, GIMAP5, GIMAP8, GIN1, GINM1, GINS1, GINS2, GINS3, GIPC3,
GIPR, GIT2, GJC3, GK, GLA, GLB1, GLCCI1, GLCE, GLDC, GLE1, GLG1, GLI1, GLI4, GLIPR1, GLIPR1L1, GLIPR1L2, GLIS1, GLIS2, GLMN, GLMP, GLO1, GLRA3, GLRX, GLRX2, GLRX3,
GLRX5, GLT8D1, GLTPD2, GLUD1, GLUL, GLYCTK, GM2A, GMCL1, GMDS, GMEB1, GMEB2, GMFB, GMFG, GMNN, GMPPA, GMPPB, GMPR, GMPR2, GMPS, GNA12, GNA13, GNA15, GNAI3, GNAL, GNAO1-AS1,
GNAQ, GNAZ, GNB1, GNB1L, GNB2, GNB4, GNG10, GNG5, GNG7, GNGT2, GNL2, GNL3, GNL3L, GNPAT, GNPDA1, GNPDA2, GNPTAB, GNPTG, GNRHR2, GOLGA1, GOLGA2, GOLGA4, GOLGA7, GOLGB1, GOLIM4,
GOLM2, GOLPH3, GOLPH3L, GOLT1A, GOLT1B, GON4L, GON7, GOPC, GORAB, GORASP1, GORASP2, GOSR2, GOT1, GOT2, GP1BB, GP6, GPAA1, GPAM, GPAT3, GPAT4, GPATCH1, GPATCH11, GPATCH2L, GPATCH4, GPATCH8,
GPBAR1, GPBP1, GPBP1L1, GPCPD1, GPER1, GPHN, GPI, GPN1, GPN2, GPN3, GPR107, GPR108, GPR132, GPR137, GPR137C, GPR146, GPR148, GPR15, GPR155, GPR15LG, GPR171, GPR176, GPR18, GPR183, GPR19,
GPR21, GPR3, GPR33, GPR55, GPR63, GPR65, GPR85, GPR88, GPRC5C, GPX3, GPX8, GRAMD1A, GRAMD2B, GRAP2, GRB10, GRB2, GRHL1, GRHL3, GRHPR, GRIN3B, GRIPAP1, GRK2, GRK3, GRK4, GRK5,
GRK6, GRM8, GRN, GRPEL1, GRPEL2, GRSF1, GRWD1, GSDMB, GSDMD, GSE1, GSK3A, GSK3B, GSKIP, GSPT1, GSR, GSS, GSTA4, GSTCD, GSTK1, GSTM4, GSTO1, GSTP1, GSTT1, GSTZ1, GTF2A1,
GTF2A2, GTF2B, GTF2E1, GTF2E2, GTF2F2, GTF2H1, GTF2H3, GTF2H5, GTF2I, GTF3A, GTF3C2, GTF3C3, GTF3C4, GTF3C5, GTF3C6, GTPBP1, GTPBP10, GTPBP2, GTPBP3, GTPBP4, GTPBP8, GTSE1, GTSE1-DT, GTSF1, GUCD1,
GUCY1A1, GUCY1B1, GUF1, GUK1, GULP1, GUSB, GUSBP11, GUSBP2, GXYLT1, GYG1, GYG2, GYPA, GYPC, GYS1, GZF1, H1-0, H1-10, H1-10-AS1, H1-2, H1-3, H1-4, H1-5, H1-9P, H2AC11, H2AC12,
H2AC13, H2AC14, H2AC15, H2AC16, H2AC17, H2AC18, H2AC20, H2AC21, H2AC4, H2AC6, H2AC7, H2AX, H2AZ1, H2AZ2, H2BC11, H2BC12, H2BC13, H2BC14, H2BC15, H2BC17, H2BC20P, H2BC21, H2BC4, H2BC5, H2BC7,
H2BC9, H3-3A, H3-3B, H3C1, H3C10, H3C11, H3C12, H3C2, H3C4, H3C6, H3C7, H3P6, H4C1, H4C12, H4C13, H4C16, H4C2, H4C3, H4C4, H4C5, H4C8, H4C9, H6PD, HABP4, HACD2,
HACD3, HACD4, HACE1, HACL1, HACL2, HADH, HADHA, HADHB, HAGH, HAPSTR1, HARBI1, HARS1, HARS2, HAS1, HAT1, HAUS1, HAUS2, HAUS3, HAUS4, HAUS6, HAUS8, HAVCR2, HAX1, HBA1, HBBP1,
HBD, HBEGF, HBG1, HBG2, HBP1, HBQ1, HBS1L, HCCS, HCFC1, HCFC1R1, HCFC2, HCG18, HCG25, HCK, HCN3, HCST, HDAC1, HDAC11, HDAC2, HDAC3, HDAC5, HDAC6, HDAC8, HDDC2, HDDC3,
HDGF, HDGFL2, HDGFL3, HDHD2, HDLBP, HEATR1, HEATR3, HEATR5A, HEATR5B, HEBP2, HECTD1, HECTD2, HECTD3, HELB, HELQ, HEMGN, HEMK1, HEMK2, HENMT1, HEPACAM2, HEPH, HERC1, HERC3, HERC4, HERC5,
HERPUD1, HERPUD2, HES1, HES3, HES5, HES7, HEXA, HEXA-AS1, HEXB, HEXD, HEXIM1, HEXIM2, HEY1, HEY2, HFE, HFM1, HGS, HGSNAT, HHATL, HHEX, HHIP, HHIPL2, HIBADH, HIBCH, HIC1,
HIF1A, HIF1A-AS2, HIGD1A, HIGD2A, HIGD2B, HIKESHI, HILPDA, HINT1, HINT2, HINT3, HIP1, HIP1R, HIPK1, HIPK2, HIPK3, HIRA, HIRIP3, HIVEP1, HIVEP2, HIVEP3, HJURP, HJV, HK2, HKDC1, HLA-DPB2,
HLA-DQA1, HLA-DRB5, HLA-E, HLCS, HLTF, HM13, HMBOX1, HMBS, HMCES, HMG20A, HMGA1, HMGB1, HMGB2, HMGCL, HMGCR, HMGCS1, HMGN1, HMGN2, HMGN4, HMGXB3, HMGXB4, HMMR, HMOX1, HMOX2, HMSD,
HMX3, HNF1A-AS1, HNF1B, HNMT, HNRNPA0, HNRNPA1, HNRNPA1L2, HNRNPA1P10, HNRNPA2B1, HNRNPA3, HNRNPAB, HNRNPC, HNRNPD, HNRNPDL, HNRNPF, HNRNPH1, HNRNPH2, HNRNPH3, HNRNPK, HNRNPL, HNRNPLL, HNRNPR, HNRNPU, HNRNPUL1, HNRNPUL2,
HNRNPUL2-BSCL2, HOMER1, HOMEZ, HOOK3, HORMAD2, HOXA10, HOXA10-HOXA9, HOXA4, HOXA9, HOXB2, HOXB3, HOXB4, HOXB5, HOXB7, HOXB9, HOXC10, HOXC4, HOXC5, HOXC6, HOXC8, HOXC9, HPCA, HPCAL1, HPD, HPF1,
HPS1, HPS3, HPS5, HPS6, HRAS, HRC, HS1BP3, HS2ST1, HSBP1, HSBP1L1, HSCB, HSD11B1, HSD11B1L, HSD17B1, HSD17B11, HSD17B14, HSD17B4, HSD3B7, HSD52, HSDL1, HSDL2, HSF1, HSF2, HSF2BP, HSFY1P1,
HSP90AA1, HSP90AB1, HSP90B1, HSPA13, HSPA14, HSPA1L, HSPA4, HSPA4L, HSPA5, HSPA8, HSPA9, HSPB1, HSPB6, HSPBAP1, HSPBP1, HSPE1, HSPE1-MOB4, HSPH1, HTATIP2, HTATSF1, HTR2B, HTRA2, HTT, HTT-AS, HUS1,
HUWE1, HYAL2, HYAL3, HYAL4, HYCC1, HYCC2, HYKK, HYPK, IAH1, IARS1, IBA57, IBTK, ICA1, ICAM1, ICAM2, ICAM3, ICAM4, ICAM5, ICE1, ICE2, ICOSLG, ID1, ID2, ID3, IDE,
IDH1, IDH3A, IDH3G, IDI1, IDI2, IDNK, IDS, IDUA, IER2, IER3, IER3IP1, IER5, IFFO2, IFI16, IFI27, IFI27L1, IFI30, IFI44L, IFI6, IFIH1, IFIT2, IFIT3, IFIT5, IFITM1, IFITM2,
IFITM3, IFNAR1, IFNAR2, IFNG, IFNGR1, IFNGR2, IFNLR1, IFRD1, IFT122, IFT172, IFT20, IFT22, IFT27, IFT38, IFT43, IFT46, IFT52, IFT56, IFT70A, IFT70B, IFT74, IFT80, IFT81, IFTAP, IGBP1,
IGDCC4, IGF1, IGF2BP1, IGF2BP3, IGF2R, IGFBP4, IGFL2, IGFLR1, IGHMBP2, IGSF1, IGSF23, IKBIP, IKBKB, IKBKE, IKBKG, IKZF2, IKZF3, IKZF4, IL10, IL10RB, IL11RA, IL12B, IL15, IL15RA, IL17A,
IL18, IL18BP, IL18R1, IL18RAP, IL1A, IL1RN, IL21R, IL22RA2, IL23A, IL23R, IL27, IL27RA, IL2RA, IL2RB, IL2RG, IL33R, IL3RA, IL4, IL40, IL4I1, IL4R, IL5RA, IL6, IL6R, IL6ST,
IL7, IL7R, ILDR2, ILF2, ILK, ILKAP, ILRUN, IMMP1L, IMMP2L, IMMT, IMP3, IMP4, IMPA1, IMPA2, IMPDH1, IMPDH2, INAFM1, INAVA, INCENP, ING1, ING2, ING3, ING4, INHA, INHBE,
INIP, INKA1, INKA2, INO80, INO80B, INO80B-WBP1, INO80C, INO80D, INO80E, INPP5A, INPP5B, INPP5D, INPP5E, INPP5F, INPP5K, INPPL1, INSIG1, INSIG2, INSM1, INSRR, INTS11, INTS12, INTS13, INTS14, INTS15,
INTS2, INTS3, INTS4, INTS5, INTS6, INTS6L, INTS7, INTS8, INTS9, INTU, INVS, IP6K2, IPCEF1, IPMK, IPO11, IPO13, IPO4, IPO7, IPO8, IPO9, IPPK, IQCB1, IQCC, IQCH, IQCK,
IQCN, IQGAP1, IQGAP2, IQSEC1, IQUB, IRAG1-AS1, IRAG2, IRAK1BP1, IRAK3, IRAK4, IRF1, IRF2, IRF2BP1, IRF2BP2, IRF2BPL, IRF3, IRF4, IRF5, IRF6, IRF7, IRF8, IRF9, IRGM, IRGQ, IRX5,
ISCA1, ISCA2, ISCU, ISG20, ISG20L2, ISL2, ISOC1, ISOC2, IST1, ISY1, ISY1-RAB43, ISYNA1, ITFG1, ITFG2, ITGA1, ITGA2B, ITGA4, ITGA5, ITGAL, ITGAV, ITGB1, ITGB1BP1, ITGB1BP2, ITGB2, ITGB3,
ITGB8, ITIH4, ITM2A, ITM2B, ITPA, ITPK1, ITPK1-AS1, ITPKA, ITPKC, ITPR1, ITPR2, ITPR3, ITPRID2, ITPRIP, ITSN1, ITSN2, IVNS1ABP, IWS1, IZUMO1, IZUMO4, JADE1, JADE2, JAG1, JAGN1, JAK2,
JAK3, JAM2, JARID2, JCHAIN, JHY, JKAMP, JMJD1C, JMJD4, JMJD6, JMJD8, JMY, JOSD2, JPT1, JPT2, JPX, JRK, JRKL, JTB, JUN, JUNB, JUND, JUP, KANK2, KANK3, KANSL1L,
KANSL2, KANSL3, KAT2B, KAT5, KAT6A, KAT6B, KAT7, KAT8, KATNA1, KATNAL1, KATNBL1, KAZALD1, KBTBD2, KBTBD3, KBTBD4, KBTBD6, KBTBD7, KBTBD8, KCMF1, KCNA2, KCNA7, KCNAB2, KCNC3, KCND1, KCND2,
KCNG3, KCNH4, KCNH5, KCNJ14, KCNK1, KCNK5, KCNMB3, KCNMB4, KCNN1, KCNN3, KCNN4, KCNQ1OT1, KCNQ4, KCNQ5, KCNRG, KCTD10, KCTD13, KCTD16, KCTD18, KCTD2, KCTD20, KCTD21, KCTD3, KCTD5, KCTD6,
KCTD7, KCTD9, KDELR1, KDELR2, KDM1A, KDM1B, KDM2B, KDM3A, KDM3B, KDM4A, KDM4B, KDM4C, KDM5B, KDM5C, KDM6A, KDM6B, KDM7A, KDM8, KDSR, KEAP1, KEL, KGD4, KHDC1, KHDC4, KHDRBS1,
KHDRBS3, KHK, KHSRP, KIAA0040, KIAA0232, KIAA0319L, KIAA0513, KIAA0586, KIAA0753, KIAA1143, KIAA1191, KIAA1328, KIAA1586, KICS2, KIF11, KIF13A, KIF13B, KIF14, KIF15, KIF16B, KIF18A, KIF18B, KIF1B, KIF20A, KIF20B,
KIF21A, KIF22, KIF23, KIF25, KIF26B, KIF27, KIF2A, KIF2C, KIF3A, KIF5B, KIF9, KIFAP3, KIFBP, KIFC2, KIFC3, KIN, KIRREL1, KIRREL2, KISS1R, KIZ, KLC2, KLC4, KLF1, KLF10, KLF11,
KLF15, KLF16, KLF3, KLF5, KLF6, KLF7, KLF9, KLHDC1, KLHDC10, KLHDC4, KLHDC8B, KLHDC9, KLHL15, KLHL18, KLHL2, KLHL20, KLHL21, KLHL22, KLHL24, KLHL25, KLHL26, KLHL27, KLHL28, KLHL3, KLHL32,
KLHL36, KLHL38, KLHL41, KLHL42, KLHL5, KLHL6, KLHL8, KLHL9, KLK1, KLK10, KLKP1, KLLN, KLRA1P, KLRC4, KLRC4-KLRK1, KMO, KMT2A, KMT2C, KMT2D, KMT2E, KMT5A, KMT5B, KMT5C, KNL1, KNOP1,
KNTC1, KPNA1, KPNA2, KPNA3, KPNA4, KPNA5, KPNA6, KPNB1, KPTN, KRABD3, KRABD5, KRAS, KRCC1, KRI1, KRIT1, KRR1, KRT10, KRT10-AS1, KRT18, KRT19, KRT222, KRT28, KRT3, KRT8, KRTAP10-5,
KRTAP10-6, KRTAP12-3, KRTAP2-4, KRTAP20-1, KRTAP21-3, KRTAP4-12, KRTAP4-2, KRTAP6-1, KRTAP9-9, KRTCAP2, KSR1, KTI12, KTN1, KTN1-AS1, KXD1, KYAT1, KYAT3, KYNU, L3HYPDH, L3MBTL3, LACTB, LACTB2, LAGE3, LAMA5, LAMB2,
LAMB3, LAMC1, LAMP1, LAMP2, LAMP3, LAMTOR1, LAMTOR2, LAMTOR3, LAMTOR4, LAMTOR5, LANCL2, LAPTM4A, LAPTM4B, LAPTM5, LARGE1, LARP1, LARP4, LARP7, LARS1, LARS2, LASP1, LAT2, LATS1, LBH, LBR,
LBX2, LCA5, LCA5L, LCK, LCLAT1, LCMT1, LCN2, LCN8, LCOR, LCORL, LCP1, LCP2, LCTL, LDAF1, LDAH, LDB1, LDHA, LDHB, LDLR, LEKR1, LEMD2, LEMD3, LENEP, LENG1, LENG8,
LENG9, LEO1, LEPR, LEPROT, LEPROTL1, LETM2, LETMD1, LGALS1, LGALS12, LGALS14, LGALS17A, LGALS3, LGMN, LGR4, LHFPL1, LHFPL2, LHFPL6, LHPP, LHX2, LIG1, LIG3, LIG4, LILRA4, LILRB1, LILRB4,
LIMA1, LIMD1, LIMK1, LIMK2, LIMS1, LIN28B, LIN52, LIN54, LIN7B, LIN7C, LIN9, LINC00102, LINC00173, LINC00174, LINC00200, LINC00221, LINC00235, LINC00239, LINC00240, LINC00242, LINC00244, LINC00254, LINC00273, LINC00308, LINC00309,
LINC00324, LINC00336, LINC00339, LINC00426, LINC00466, LINC00467, LINC00471, LINC00475, LINC00482, LINC00494, LINC00515, LINC00523, LINC00526, LINC00574, LINC00596, LINC01011, LINC01465, LINC01547, LINC01590, LINC01621, LINC01816, LINC02210, LINC02389, LINC02694, LINC02716,
LINC02897, LINC02908, LINC02909, LINC02913, LINC03033, LINC03040, LINGO1, LINS1, LIPC, LIPG, LIPH, LIPN, LIPT1, LIPT2, LLGL1, LLPH, LMAN1, LMAN2, LMBR1, LMBR1L, LMBRD2, LMCD1, LMLN, LMNA, LMNB1,
LMNB2, LMNTD1, LMNTD2, LMO1, LMO2, LMO4, LMOD1, LMOD3, LMTK2, LMTK3, LNP1, LNPEP, LNPK, LNX1, LNX2, LOC100128076, LOC100128164, LOC100128398, LOC100128682, LOC100129518, LOC100129917, LOC100130093, LOC100130298, LOC100130417, LOC100130691,
LOC100130950, LOC100130992, LOC100131257, LOC100131496, LOC100131564, LOC100131655, LOC100132111, LOC100132356, LOC100132891, LOC100133091, LOC100133315, LOC100192426, LOC100268168, LOC100270746, LOC100287015, LOC100287036, LOC100287042, LOC100287944, LOC100288069, LOC100288181, LOC100288842, LOC100288846, LOC100289230, LOC100289361, LOC100289495,
LOC100289561, LOC100379224, LOC100499194, LOC100499484, LOC100499489, LOC100505549, LOC100505622, LOC100505658, LOC100505715, LOC100505795, LOC100505841, LOC100506023, LOC100506083, LOC100506136, LOC100506178, LOC100506207, LOC100506368, LOC100506469, LOC100506474, LOC100506713, LOC100506746, LOC100506801, LOC100506804, LOC100506844, LOC100507053,
LOC100507194, LOC100507217, LOC100507250, LOC100507346, LOC100507373, LOC100507377, LOC100507462, LOC100507501, LOC100507557, LOC100507564, LOC100507577, LOC100507634, LOC100630918, LOC100630923, LOC113230, LOC115110, LOC145783, LOC145845, LOC148413, LOC149950, LOC150776, LOC152225, LOC153684, LOC256880, LOC257396,
LOC283710, LOC284648, LOC284788, LOC284837, LOC284865, LOC285626, LOC286059, LOC286190, LOC286367, LOC339807, LOC339975, LOC344967, LOC374443, LOC389247, LOC389705, LOC399715, LOC399815, LOC400548, LOC400655, LOC400958, LOC401052, LOC440028, LOC440600, LOC440700, LOC441204,
LOC554206, LOC63930, LOC642236, LOC642846, LOC643339, LOC643770, LOC644145, LOC644656, LOC644961, LOC645434, LOC645513, LOC646626, LOC646762, LOC647323, LOC648691, LOC648987, LOC650226, LOC652276, LOC653160, LOC653486, LOC727710, LOC728024, LOC728175, LOC728613, LOC728730,
LOC728739, LOC728743, LOC728752, LOC729506, LOC729609, LOC730101, LOC81691, LOC93622, LOH12CR2, LONP1, LONRF1, LOXL3, LPA, LPAR1, LPAR5, LPCAT1, LPCAT2, LPCAT4, LPGAT1, LPIN1, LPIN2, LPIN3, LPXN, LRBA, LRCH1,
LRCH3, LRCH4, LRG1, LRGUK, LRIF1, LRIG1, LRIG2, LRP10, LRP11, LRP12, LRP2BP, LRP6, LRPAP1, LRPPRC, LRR1, LRRC23, LRRC25, LRRC27, LRRC34, LRRC37A3, LRRC3C, LRRC40, LRRC41, LRRC43, LRRC46,
LRRC47, LRRC56, LRRC57, LRRC58, LRRC59, LRRC61, LRRC69, LRRC75A, LRRC8A, LRRC8B, LRRC8C, LRRC8C-DT, LRRC8D, LRRC8E, LRRFIP2, LRRIQ3, LRRK1, LRRK2, LRRN3, LRRN4, LRRTM4, LRSAM1, LRTM1, LRTOMT, LRWD1,
LSAMP, LSG1, LSM1, LSM10, LSM11, LSM12, LSM14A, LSM14B, LSM3, LSM4, LSM5, LSM6, LSP1, LSR, LSS, LTA4H, LTAP1, LTB4R2, LTBP1, LTF, LTK, LTN1, LTO1, LUC7L, LUC7L2,
LUZP1, LUZP6, LY6E, LY6E-DT, LY75, LY75-CD302, LY86, LY9, LY96, LYAR, LYL1, LYN, LYPD3, LYPD4, LYPLA1, LYPLAL1, LYRM1, LYRM2, LYRM4, LYRM7, LYRM9, LYSET, LYSMD1, LYSMD3, LYSMD4,
LYST, LYZ, LZIC, LZTR1, LZTS2, M6PR, MAB21L3, MACC1, MACIR, MACO1, MAD1L1, MAD2L1, MAD2L1BP, MAD2L2, MADD, MAEA, MAF, MAF1, MAFA, MAFF, MAFG, MAFG-AS1, MAGEA4, MAGEB2, MAGED2,
MAGEF1, MAGI3, MAGOH, MAGOHB, MAGT1, MAIP1, MAK, MAK16, MALAT1, MALT1, MAML1, MAML2, MAML3, MAMSTR, MAN1A1, MAN1A2, MAN1B1, MAN1C1, MAN2A1, MAN2A2, MAN2C1, MANBA, MANBAL, MANEA, MANF,
MANSC1, MANSC4, MAP10, MAP1LC3B, MAP1LC3B2, MAP1S, MAP2K1, MAP2K4, MAP2K7, MAP3K11, MAP3K14, MAP3K3, MAP3K4, MAP3K5, MAP3K8, MAP3K9, MAP4, MAP4K1, MAP4K3, MAP4K4, MAP4K5, MAP7D1, MAPK1, MAPK13, MAPK14,
MAPK1IP1L, MAPK6, MAPK7, MAPK8IP1, MAPK8IP3, MAPK9, MAPKAP1, MAPKAPK3, MAPKAPK5, MAPKAPK5-AS1, MAPKBP1, MAPRE2, MAPRE3, MAPT, MARCHF3, MARCHF6, MARCHF7, MARCHF8, MARCHF9, MARCKS, MARCKSL1, MARF1, MARK3, MARS1, MARS2,
MAST1, MAST2, MAST3, MASTL, MAT2A, MAT2B, MATCAP1, MATCAP2, MATR3, MAU2, MAVS, MAX, MAZ, MBD1, MBD2, MBD4, MBD5, MBD6, MBIP, MBLAC1, MBLAC2, MBNL1, MBNL2, MBOAT1, MBOAT2,
MBOAT7, MBP, MBTD1, MBTPS1, MBTPS2, MC1R, MCAM, MCCC1, MCCC2, MCEE, MCIDAS, MCL1, MCM10, MCM3, MCM3AP, MCM3AP-AS1, MCM4, MCM5, MCM7, MCM8, MCMBP, MCOLN1, MCOLN2, MCPH1, MCRIP1,
MCRS1, MCTS1, MCTS2, MCU, MCUB, MCUR1, MDC1, MDH1, MDM2, MDM4, MDP1, MDS2, ME1, ME2, MEAF6, MEAK7, MECP2, MECR, MED10, MED11, MED13, MED13L, MED14, MED15, MED16,
MED17, MED18, MED19, MED20, MED22, MED23, MED24, MED25, MED26, MED28, MED29, MED30, MED4, MED6, MED7, MED8, MEF2A, MEF2D, MEGF8, MEIG1, MEIOB, MEIS1, MEIS2, MELK, MELTF,
MEMO1, MEN1, MEPCE, MERTK, MESD, MESP1, METAP1, METAP2, METTL1, METTL13, METTL14, METTL15, METTL17, METTL18, METTL21A, METTL23, METTL25, METTL25B, METTL26, METTL2A, METTL2B, METTL4, METTL5, METTL6, METTL8,
METTL9, MEX3A, MEX3C, MFAP1, MFAP3, MFAP4, MFGE8, MFN1, MFN2, MFNG, MFSD11, MFSD12, MFSD2B, MFSD8, MGA, MGAT2, MGAT5, MGC12916, MGC16275, MGC72080, MGLL, MGME1, MGP, MGRN1, MGST1,
MGST2, MGST3, MIA-RAB4B, MIA2, MIAT, MIB1, MIB2, MICALL1, MICALL2, MICOS10, MICOS10-NBL1, MICOS13, MICU1, MID1IP1, MIDEAS, MIDN, MIEF1, MIEF2, MIEN1, MIER1, MIF, MIF4GD, MIGA1, MIGA2, MIIP,
MIMS1, MIMS2, MINDY1, MINDY2, MINDY3, MINDY4, MIOS, MIPEP, MIR100HG, MIR10A, MIR1181, MIR1204, MIR1205, MIR1207, MIR1208, MIR1238, MIR1245A, MIR1245B, MIR1248, MIR1253, MIR126, MIR1260B, MIR1265, MIR128-1, MIR1282,
MIR1288, MIR129-1, MIR1292, MIR1306, MIR1307, MIR130A, MIR130B, MIR1322, MIR1324, MIR142, MIR143, MIR145, MIR1469, MIR146B, MIR1470, MIR147B, MIR148A, MIR148B, MIR152, MIR153-1, MIR1538, MIR1539, MIR155, MIR155HG, MIR15B,
MIR16-2, MIR17, MIR17HG, MIR181A2HG, MIR182, MIR18A, MIR1908, MIR191, MIR1915, MIR1915HG, MIR194-1, MIR195, MIR199B, MIR19A, MIR19B1, MIR200C, MIR20A, MIR21, MIR210, MIR210HG, MIR2110, MIR215, MIR22, MIR223, MIR22HG,
MIR26A2, MIR301B, MIR3064, MIR30B, MIR30E, MIR3128, MIR3142, MIR3143, MIR3146, MIR3154, MIR3160-1, MIR3160-2, MIR3175, MIR3178, MIR3184, MIR3187, MIR3188, MIR3189, MIR3190, MIR3191, MIR3193, MIR320A, MIR320B1, MIR320C1, MIR330,
MIR335, MIR339, MIR33B, MIR34B, MIR3609, MIR3610, MIR3613, MIR3618, MIR3648-1, MIR3649, MIR3651, MIR3652, MIR3654, MIR3656, MIR365A, MIR3660, MIR3661, MIR3662, MIR3665, MIR3678, MIR3687-1, MIR3688-1, MIR3688-2, MIR3912, MIR3913-1,
MIR3913-2, MIR3925, MIR3926-1, MIR3926-2, MIR3928, MIR3939, MIR3945, MIR423, MIR424, MIR425, MIR4253, MIR4256, MIR4257, MIR4258, MIR4273, MIR4276, MIR4280, MIR4285, MIR4298, MIR4323, MIR4325, MIR4426, MIR4427, MIR4434, MIR4437,
MIR4439, MIR4442, MIR4449, MIR4453, MIR4453HG, MIR4457, MIR4461, MIR4462, MIR4466, MIR4468, MIR4469, MIR4471, MIR4479, MIR4480, MIR4491, MIR4492, MIR4493, MIR4505, MIR4513, MIR4514, MIR4515, MIR4519, MIR4521, MIR4522, MIR4523,
MIR4524A, MIR4526, MIR4530, MIR4531, MIR4633, MIR4639, MIR4645, MIR4646, MIR4647, MIR4648, MIR4650-1, MIR4650-2, MIR4651, MIR4658, MIR4659A, MIR4659B, MIR4665, MIR4666A, MIR4672, MIR4674, MIR4676, MIR4677, MIR4687, MIR4690, MIR4703,
MIR4706, MIR4707, MIR4715, MIR4716, MIR4721, MIR4726, MIR4727, MIR4729, MIR4734, MIR4736, MIR4738, MIR4739, MIR4741, MIR4750, MIR4751, MIR4754, MIR4757, MIR4765, MIR4766, MIR4767, MIR4781, MIR4784, MIR4792, MIR4795, MIR4797,
MIR4799, MIR484, MIR493, MIR497, MIR497HG, MIR503, MIR5047, MIR542, MIR548AD, MIR548B, MIR548C, MIR548Z, MIR563, MIR564, MIR567, MIR568, MIR570, MIR591, MIR603, MIR611, MIR614, MIR620, MIR623, MIR626, MIR632,
MIR636, MIR638, MIR639, MIR641, MIR644A, MIR648, MIR658, MIR663A, MIR663B, MIR759, MIR760, MIR762, MIR766, MIR770, MIR9-1, MIR92A1, MIR92B, MIR933, MIR941-1, MIR941-2, MIR941-3, MIR941-4, MIR942, MIR944, MIRLET7BHG

Gene list: CUX1
cut-like homeobox 1. The protein encoded by this gene is a member of the homeodomain family of DNA binding proteins. It may regulate gene expression, morphogenesis, and differentiation and it may also play a role in the cell cycle progession. Several alternatively spliced transcript variants encoding different isoforms have been identified.[provided by RefSeq, Feb 2011] (NCBI Entrez Gene Database, 1523)
Link: http://www.ncbi.nlm.nih.gov/gene/1523
